# glycerol-2-phosphatase activity

Organism: Macaca mulatta
Source: Gene Ontology annotations
Aspect: molecular function
Evidence codes: IEA electronic annotation

Catalysis of the reaction: glycerol 2-phosphate + H2O = glycerol + phosphate.

Genes annotated directly (2):
- IMPA1 (inositol monophosphatase 1): enables, IEA
- IMPA2 (inositol monophosphatase 2): enables, IEA

Identifier: GO:0047954
Parent terms: is a phosphatase activity
